GO term: positive regulation of interleukin-10 production
Species: Macaca mulatta
Database: Gene Ontology annotations
Description: Any process that activates or increases the frequency, rate, or extent of interleukin-10 production.
Identifier: GO:0032733
Synonyms: positive regulation of IL-10 production; up regulation of interleukin-10 production; up-regulation of interleukin-10 production; upregulation of interleukin-10 production
Parent terms: is a positive regulation of cytokine production; is a regulation of interleukin-10 production
Regulates: positively regulates interleukin-10 production
Aspect: biological process
Evidence codes: IBA biological aspect of ancestor; IEA electronic annotation; ISS sequence or structural similarity

Genes annotated directly (2):
- CD40LG (CD40 ligand): involved in, IEA; ISS
- TIGIT (T cell immunoreceptor with Ig and ITIM domains): involved in, IBA; IEA

Genes annotated directly: involved in, IEA (23):
PIBF1, STAT3, PLCG2, IL12B, PRKCZ, IL23A, CLEC7A, CD274, TLR9, TLR4, TREM2, CD46, INAVA, IL13, LILRA5, CD28, SYK, IL4, PYCARD, ISG15, IL6, IRF4, F2RL1
